# HP_VENTRICULAR_SEPTAL_HYPERTROPHY

Organism: Homo sapiens
Source: MSigDB 2026.2.Hs, Human Phenotype Ontology

Ventricular septal hypertrophy. The dividing wall between left and right sides of the heart, thickens and bulges into the left ventricle. [http://www.heart.org/HEARTORG/Conditions/More/Cardiomyopathy/Hypertrophic-Cardiomyopathy_UCM_444317_Article.jsp#.WmePRJM-dL4, PMID:21349577]

Members (17):
GLA GYS1 TNNT2 POPDC2 GYG1 BSCL2 LEMD2 PRKAR1A SYNE1 MYL2 ALPK3 FASTKD5 MYPN MTFMT MYBPC3 MAP2K2 CSRP3

Exact source: HP:0005144
